PMC7071724-13287 2020 1622 MOESM2 ESM.xls-down Diff Vs Undiff-Unnamed 20
Homo sapiens, Enrichr library Rummagene signatures

Study: PMC7071724
Set type: gene sets mined from supplementary tables of open-access papers
Resource: https://rummagene.com/

Labelled down (23):
BARX2 CATSPER2 CCDC28B CFTR CPXM2 CTXN3 GSPT1 HAT1 IQCC PARD6G PDK1 PLAAT1 RABGAP1L RPTOR SH3RF3 STRC STRCP1 TMEM132D TWSG1 TXN WWOX YY1 ZNF668
